# PMC4816531-pntd.0004570.s003.xls-LCL Vs C UP-Unnamed 1

Organism: Homo sapiens
Source: Enrichr library Rummagene signatures
Set type: gene sets mined from supplementary tables of open-access papers
Resource: https://rummagene.com/

Labelled up (27):
- ANXA3 (annexin A3)
- CYP17A1 (cytochrome P450 family 17 subfamily A member 1)
- DNAJB1 (DnaJ heat shock protein family (Hsp40) member B1)
- GADD45B (growth arrest and DNA damage inducible beta)
- H4C1 (H4 clustered histone 1)
- H4C11 (H4 clustered histone 11)
- H4C12 (H4 clustered histone 12)
- H4C13 (H4 clustered histone 13)
- H4C14 (H4 clustered histone 14)
- H4C15 (H4 clustered histone 15)
- H4C16 (H4 histone 16)
- H4C2 (H4 clustered histone 2)
- H4C3 (H4 clustered histone 3)
- H4C4 (H4 clustered histone 4)
- H4C5 (H4 clustered histone 5)
- H4C6 (H4 clustered histone 6)
- H4C8 (H4 clustered histone 8)
- H4C9 (H4 clustered histone 9)
- HYDIN (HYDIN axonemal central pair apparatus protein)
- IFNG (interferon gamma)
- JUNB (JunB proto-oncogene, AP-1 transcription factor subunit)
- JUND (JunD proto-oncogene, AP-1 transcription factor subunit)
- LTF (lactotransferrin)
- OR4N2 (olfactory receptor family 4 subfamily N member 2)
- OR4N4 (olfactory receptor family 4 subfamily N member 4)
- OR4N4C (olfactory receptor family 4 subfamily N member 4C)
- P2RY14 (purinergic receptor P2Y14)

Study: PMC4816531
